# CAAX-box protein processing

Organism: Candida albicans SC5314
Source: Gene Ontology annotations
Aspect: biological process
Evidence codes: IBA biological aspect of ancestor

The second process in a series of specific posttranslational modifications to the CAAX box region of CAAX box proteins, in which the last three amino acids of the protein (AAX) are removed by proteolysis.

Genes annotated directly (2):
- RCE1 (CAAX prenyl protease): involved in, IBA
- STE24 (zinc metalloprotease): involved in, IBA

Identifier: GO:0071586
Parent terms: is a protein processing; part of CAAX-box protein maturation
